# 15051756-Table2

Organism: Homo sapiens
Source: Harmonizome dataset GeneSigDB Published Gene Signatures
Set type: PubMedID
Association: gene-PubMedID associations by PubMedID of publication reporting gene signature
Measurement: association by data aggregation

Genes (18):
RCC1 EPM2A LILRA6 CAPG ADGRE3 GPATCH3 APOC1 KLF5 LDLRAP1 PADI4 AGXT GAGE1 CDH17 NUFIP1 CATSPERZ YWHAH LAT ADAMTS12

Study: PMID:15051756
Link: http://genesigdb.org/genesigdb/signaturedetail.jsp?signatureId=15051756-Table2
